UBE2Q1
Homo sapiens, miEAA, miRTarBase mature

microRNAs (68):
hsa-let-7a-5p hsa-let-7b-5p hsa-miR-103a-3p hsa-miR-107 hsa-miR-1226-3p hsa-miR-1229-5p hsa-miR-1238-5p hsa-miR-15a-5p hsa-miR-15b-5p hsa-miR-16-5p hsa-miR-186-5p hsa-miR-195-5p hsa-miR-197-5p hsa-miR-2116-5p hsa-miR-22-5p hsa-miR-2278 hsa-miR-26b-3p hsa-miR-29a-3p hsa-miR-29b-3p hsa-miR-29c-3p hsa-miR-3131 hsa-miR-3132 hsa-miR-3161 hsa-miR-3199 hsa-miR-338-3p
hsa-miR-3646 hsa-miR-365a-5p hsa-miR-365b-5p hsa-miR-3691-3p hsa-miR-424-5p hsa-miR-4310 hsa-miR-4451 hsa-miR-4455 hsa-miR-4481 hsa-miR-4515 hsa-miR-4648 hsa-miR-4658 hsa-miR-4677-5p hsa-miR-4745-5p hsa-miR-4753-3p hsa-miR-4758-5p hsa-miR-4768-5p hsa-miR-497-5p hsa-miR-5195-5p hsa-miR-5682 hsa-miR-5695 hsa-miR-585-5p hsa-miR-599 hsa-miR-609 hsa-miR-6736-3p
hsa-miR-6748-5p hsa-miR-6759-5p hsa-miR-6769a-5p hsa-miR-6769b-5p hsa-miR-6772-5p hsa-miR-6790-5p hsa-miR-6793-5p hsa-miR-6800-5p hsa-miR-6802-5p hsa-miR-6809-3p hsa-miR-6815-5p hsa-miR-6833-3p hsa-miR-6838-5p hsa-miR-6865-5p hsa-miR-6871-3p hsa-miR-7157-5p hsa-miR-8052 hsa-miR-93-3p
